TMUB2 (Homo sapiens): relations recorded in MSigDB transcription factor motif sets

TMUB2 has its expression controlled by ATF2; CREB1; CRX; E2F1; ELK1; ETS1; ETS2; GABPB1; HNF1A; LEF1; REPIN1; SP1; STAT5B; STAT6; TCF3.